Disease: Walker-Warburg congenital muscular dystrophy
Species: Homo sapiens
Database: DisGeNET, curated associations
UMLS: C0265221
Class: Disease or Syndrome

Associated genes (15):
- FKRP (fukutin related protein): score 0.80; CTD, GENOMICS_ENGLAND, ORPHANET; 1 papers
- POMGNT1 (protein O-linked mannose N-acetylglucosaminyltransferase 1 (beta 1,2-)): score 0.72; CTD, ORPHANET; 1 papers
- DAG1 (dystroglycan 1): score 0.70; CTD, GENOMICS_ENGLAND, ORPHANET; 3 papers
- POMT1 (protein O-mannosyltransferase 1): score 0.70; CTD, ORPHANET; 1 papers
- FKTN (fukutin): score 0.66; CTD, ORPHANET; 2 papers
- CRPPA (CDP-L-ribitol pyrophosphorylase A): score 0.65; CTD, GENOMICS_ENGLAND, ORPHANET; 3 papers
- B4GAT1 (beta-1,4-glucuronyltransferase 1): score 0.62; CTD, ORPHANET; 1 papers
- POMGNT2 (protein O-linked mannose N-acetylglucosaminyltransferase 2 (beta 1,4-)): score 0.62; CTD, GENOMICS_ENGLAND, ORPHANET; 2 papers
- LARGE1 (LARGE xylosyl- and glucuronyltransferase 1): score 0.60; CTD, GENOMICS_ENGLAND, ORPHANET; 3 papers
- RXYLT1 (ribitol xylosyltransferase 1): score 0.60; CTD, ORPHANET; 2 papers
- POMT2 (protein O-mannosyltransferase 2): score 0.60; CTD, ORPHANET; 1 papers
- COL4A1 (collagen type IV alpha 1 chain): score 0.52; ORPHANET; 1 papers
- POMK (protein O-mannose kinase): score 0.51; CTD, ORPHANET; 1 papers
- B3GALNT2 (beta-1,3-N-acetylgalactosaminyltransferase 2): score 0.50; CTD, ORPHANET; 1 papers
- GMPPB (GDP-mannose pyrophosphorylase B): score 0.30; CTD; 0 papers
